Organism: Macaca mulatta
Source: Gene Ontology annotations
Aspect: molecular function
Evidence codes: IEA electronic annotation

Genes annotated directly (1):
- DUS1L: enables, IEA

GO term: tRNA-dihydrouridine17 synthase activity
Catalysis of the reaction: a 5,6-dihydrouracil17 in tRNA + NAD(P) = H+ + a uracil17 in tRNA + NAD(P)H.
Identifier: GO:0102263
Parent terms: is a tRNA dihydrouridine synthase activity
